# purine nucleoside transmembrane transport

Organism: Sus scrofa
Source: Gene Ontology annotations
Aspect: biological process
Evidence codes: IBA biological aspect of ancestor; IEA electronic annotation

The process in which a purine nucleoside is transported across a membrane. A purine nucleoside is a purine base covalently bonded to a ribose or deoxyribose sugar.

Genes annotated directly (4):
- SLC25A26 (solute carrier family 25 member 26): involved in, IEA
- SLC28A2 (solute carrier family 28 member 2): involved in, IEA
- SLC28A3 (solute carrier family 28 member 3): involved in, IBA
- SLC29A2 (solute carrier family 29 member 2): involved in, IEA

Identifier: GO:0015860
Synonyms: purine nucleoside membrane transport
Parent terms: is a purine-containing compound transmembrane transport; is a nucleoside transmembrane transport
